positive regulation of keratinocyte apoptotic process
Bos taurus, Gene Ontology annotations

Any process that activates or increases the frequency, rate or extent of keratinocyte apoptotic process.

Identifier: GO:1902174
Synonyms: up regulation of keratinocyte apoptotic process; up-regulation of keratinocyte apoptotic process; upregulation of keratinocyte apoptotic process
Parent terms: is a regulation of keratinocyte apoptotic process; is a positive regulation of epithelial cell apoptotic process
Regulates: positively regulates keratinocyte apoptotic process
Aspect: biological process
Evidence codes: IEA electronic annotation

Genes annotated directly (2):
- GSN (gelsolin): involved in, IEA
- PIAS4 (protein inhibitor of activated STAT 4): involved in, IEA
